Organism: Homo sapiens
Source: miEAA, miRTarBase mature

microRNAs (85):
hsa-miR-3689b-3p, hsa-miR-3135b, hsa-miR-4463, hsa-miR-125b-2-3p, hsa-miR-4499, hsa-miR-1251-5p, hsa-miR-130a-3p, hsa-miR-6819-3p, hsa-miR-335-5p, hsa-miR-3129-5p, hsa-miR-3974, hsa-miR-6780a-5p, hsa-miR-4638-3p, hsa-miR-3652, hsa-miR-3165, hsa-miR-149-3p, hsa-miR-450a-1-3p, hsa-miR-4728-5p, hsa-miR-4457, hsa-miR-3913-5p, hsa-miR-6779-5p, hsa-miR-6877-3p, hsa-miR-500b-3p, hsa-miR-3689c, hsa-miR-4289,
hsa-miR-3666, hsa-miR-363-5p, hsa-miR-1273h-5p, hsa-miR-6778-3p, hsa-miR-513b-5p, hsa-miR-151a-3p, hsa-miR-143-5p, hsa-miR-1976, hsa-miR-383-3p, hsa-miR-7977, hsa-miR-34a-3p, hsa-miR-6720-5p, hsa-miR-30b-3p, hsa-miR-4740-3p, hsa-miR-3122, hsa-miR-3116, hsa-miR-6089, hsa-miR-130b-3p, hsa-miR-7703, hsa-miR-4722-3p, hsa-miR-4430, hsa-miR-1287-3p, hsa-miR-508-5p, hsa-miR-301a-3p, hsa-miR-4477a,
hsa-miR-7106-5p, hsa-miR-122-3p, hsa-miR-6883-5p, hsa-miR-6745, hsa-miR-7153-3p, hsa-miR-4671-3p, hsa-miR-887-5p, hsa-miR-6727-3p, hsa-miR-6849-3p, hsa-miR-4279, hsa-miR-454-3p, hsa-miR-624-3p, hsa-miR-6513-5p, hsa-miR-4328, hsa-miR-6512-3p, hsa-miR-6785-5p, hsa-miR-1247-3p, hsa-miR-199b-3p, hsa-miR-4295, hsa-miR-455-3p, hsa-miR-199a-3p, hsa-miR-4793-3p, hsa-miR-6747-3p, hsa-miR-4252, hsa-miR-3689a-3p,
hsa-miR-616-3p, hsa-miR-30c-2-3p, hsa-miR-6788-5p, hsa-miR-6799-5p, hsa-miR-301b-3p, hsa-miR-504-3p, hsa-miR-30c-1-3p, hsa-miR-766-3p, hsa-miR-3690, hsa-miR-122-5p

microRNA set: RBM43
